Gene set: aerobic respiration
Species: Homo sapiens
Database: Harmonizome dataset GO Biological Process Annotations 2015
Description: The enzymatic release of energy from inorganic and organic compounds (especially carbohydrates and fats) which requires oxygen as the terminal electron acceptor. (Gene Ontology, GO_0009060)
Link: http://amigo.geneontology.org/amigo/term/GO:0009060
Set type: biological process

Genes (23):
- PANK2 (pantothenate kinase 2)
- COX10 (cytochrome c oxidase assembly factor heme A:farnesyltransferase COX10)
- SDHB (succinate dehydrogenase complex iron sulfur subunit B)
- SURF1 (SURF1 cytochrome c oxidase assembly factor)
- SIRT3 (sirtuin 3)
- BLOC1S1 (biogenesis of lysosomal organelles complex 1 subunit 1)
- OXA1L (OXA1L mitochondrial inner membrane insertase)
- ME3 (malic enzyme 3)
- CHCHD5 (coiled-coil-helix-coiled-coil-helix domain containing 5)
- FXN (frataxin)
- MTFR2 (mitochondrial fission regulator 2)
- MT-CO1 (mitochondrially encoded cytochrome c oxidase I)
- UQCRC1 (ubiquinol-cytochrome c reductase core protein 1)
- COX19 (cytochrome c oxidase assembly factor COX19)
- UQCRH (ubiquinol-cytochrome c reductase hinge protein)
- UCN (urocortin)
- CAT (catalase)
- MT-CO3 (mitochondrially encoded cytochrome c oxidase III)
- UQCRB (ubiquinol-cytochrome c reductase binding protein)
- MTFR1 (mitochondrial fission regulator 1)
- UQCRC2 (ubiquinol-cytochrome c reductase core protein 2)
- SDHC (succinate dehydrogenase complex subunit C)
- SLC25A14 (solute carrier family 25 member 14)
